lin-32 (Protein lin-32)
Caenorhabditis elegans, TFLink, small- and large-scale evidence

Targets (25):
- adah-1 (adenosine deaminase)
- alg-2 (Protein argonaute-1)
- asp-4 (Aspartic protease 4)
- atad-3 (ATPase family AAA domain-containing protein 3)
- atx-2 (Ataxin-2 homolog;Sm domain-containing protein)
- ccb-2 (SH3 domain-containing protein)
- cdk-4 (Cyclin-dependent kinase 4 homolog)
- chst-1 (Carbohydrate sulfotransferase chst-1)
- cnnm-1 (Metal transporter cnnm-1)
- dhs-8 (SDR family NAD(P)-dependent oxidoreductase)
- dyf-7 (Protein dyf-7)
- ears-2 (Nondiscriminating glutamyl-tRNA synthetase EARS2, mitochondrial)
- eel-1 (HECT-type E3 ubiquitin transferase)
- gst-27 (glutathione transferase)
- lev-9 (Protein lev-9)
- mom-1 (Protein-serine O-palmitoleoyltransferase porcupine)
- mrck-1 (Serine/threonine-protein kinase mrck-1;non-specific serine/threonine protein kinase)
- mrps-28 (Mitochondrial Ribosomal Protein, Small)
- nrde-2 (Nuclear exosome regulator NRDE2)
- spcs-3 (Signal peptidase complex subunit 3)
- spe-48 (UBA domain-containing protein)
- sre-23 (Serpentine Receptor, class E (Epsilon))
- srt-63 (Serpentine Receptor, class T)
- tasp-1 (TASPase homolog)
- wrt-3 (Warthog protein 3)
